# heterochromia iridis

Organism: Homo sapiens
Source: Harmonizome dataset HPO Gene-Disease Associations
Set type: phenotype
Association: gene-phenotype associations by mapping disease genes to disease phenotypes
Measurement: association by data aggregation

Heterochromia iridis is a difference in the color of the iris in the two eyes. (Human Phenotype Ontology, HP_0001100)

Genes (16):
- SNAI2 (snail family transcriptional repressor 2)
- SOX10 (SRY-box transcription factor 10)
- EDN3 (endothelin 3)
- LMX1B (LIM homeobox transcription factor 1 beta)
- AKT1 (AKT serine/threonine kinase 1)
- KIT (KIT proto-oncogene, receptor tyrosine kinase)
- ELP1 (elongator acetyltransferase complex subunit 1)
- MITF (melanocyte inducing transcription factor)
- ACTB (actin beta)
- ACTG1 (actin gamma 1)
- EDNRB (endothelin receptor type B)
- PTEN (phosphatase and tensin homolog)
- GNAQ (G protein subunit alpha q)
- FGF3 (fibroblast growth factor 3)
- CHN1 (chimerin 1)
- PAX3 (paired box 3)

Link: http://compbio.charite.de/hpoweb/showterm?id=HP:0001100
